# Proliferative cell, Distal limb mesenchyme

Organism: Mus musculus
Source: CellMarker 2.0
Tissue: Distal limb mesenchyme
Condition: normal

Marker genes (4):
- Msx2 (msh homeobox 2): experiment (PMID 32386547)
- Prrx2 (paired related homeobox 2): experiment (PMID 32386547)
- Msx1 (msh homeobox 1): experiment (PMID 32386547)
- Twist 1: experiment (PMID 32386547)

Papers: Unblending of Transcriptional Condensates in Human Repeat Expansion Disease. Cell 2020 (PMID 32386547)
